Organism: Homo sapiens
Source: Enrichr library ARCHS4 TFs Coexp
Set type: genes whose expression correlates most with the named gene across public RNA-seq samples
Resource: http://amp.pharm.mssm.edu/archs4

Genes (299):
IPO5, RBM8A, TRAV12-1, CDCA4P1, FAM90A11, STAG1, VCF1, PCGF6, ZNF689, SLC25A28, PANK2, NEUROG2, ANKRD20A11P, H2BC21, FBXO41, RP11-33E24.3, MORC2, RUBCN, JTBP1, PCF11, SEMA3A, MMACHC, LAMTOR3, ZNF586, MRPL30P1,
SLC35B3, MRPL22, CEP290, RP5-1065J22.4, GOLGA4, ATRIP, TEFM, ANKRD26, GS1-124K5.10, RP11-793H13.12, PDS5A, CABLES2, KIR3DL1, RP11-206F17.2, EIF2B1, PFN1P8, RP11-268I9.1, CCL3L1, TRIM11, GPHRB, WDR5B, DDX3Y, ZNF550, HLA-W, SEC24A,
SLC3A2, CTA-440B3.1, GLYATL1P2, PPP2R3A, GGCX, RP11-551L14.8, KDM5A, MFSD2A, POLH, DCTN3, ARL17A, EIF5, PAN2, IL21R, SLC35A2, DHX35, FOXN3, PAXBP1, CHD2, CHRNA2, SF3B1, CDCA8, MTF2, SEH1L, NFE2L3,
MED26, SPSB2, RP11-52B19.1, PIK3CG, OMD, ST3GAL2, ANAPC4, CENPI, BLTP3B, EIF5A2, MDM2, INTS6L, NUP210L, SLC35A5, RP11-1035H13.3, ENPP7P2, CTD-2353N24.1, AMZ2P2, IMPDH2, RP11-93M12.1, TBC1D3P5, GINS3, NDUFS7, NAP1L5, TRBV28,
SNX13, INTS6, RP11-726G1.1, TNPO3, JMJD1C, SLFNL1, ZNF416, GNAT2, ZNF24, DENND1C, DNAJB14, HMGB3P14, GNAI3, STX18, XRCC2, KCNJ14, RP11-175P13.3, RP11-556O9.4, ZNF594, YPEL5P2, GCDH, METTL21EP, ZNF805, ADM, MBIP,
RP11-480G7.2, HECTD1, GPS1, ECT2L, INTS5, FRRS1, SCAF11, SOCS5P4, AP1G1, TMEM150C, ST7L, CTB-60B18.10, ENOPH1, PLK5, RP11-381E24.1, RP11-211A18.2, RP11-651P23.2, FKTN, AC004980.7, ASAP1, RP5-1041C10.3, DDX51, CLMP, APOBEC3G, FIG4,
RPUSD4, RP11-476C8.2, PDE7B, PAIP1P1, OVOS2P, MARCHF9, EEIG2, TRAIP, GSTA9P, PFN1P2, FBXO25, MIX23P5, FSAF1, AFG2B, COX6B1P3, ZEB2, RPL9P30, TSTD2, RANP6, TRAF3, ZFAT, FTLP14, RPS20P15, PHB1P19, PUM1,
MRPL49, SFXN2, EWSR1, RP1-179N16.3, OTUD6A, PABPC1P11, ADNP, BTN2A3P, THAP10, XCL2, TP53BP2, ALKBH8, TTC33, H4C16, WRAP53, UTP15, URGCP, GTF3C3, DCTN6, TRAV26-1, DHX58, CTD-2666L21.1, COPS6, ABCA11P, PGBD1,
FAM216A, USP15, TATDN2, RPP38, RECQL, TBC1D2B, IGHMBP2, AEN, ROR2, RRP8, GOLGA2P9, BRAT1, DHX15, CYP26A1, YIPF5, ZNF266, U91328.2, C21orf91, SLFN5, WTAP, TRAV13-2, RP11-271C24.3, CCDC162P, CIB3, SAAL1,
MN1, RBBP4, RP11-266K4.1, TIMMDC1, ACP4, RPS23P10, SYTL3, TCTN3, TIMD4, CLCP1, FAH, RP11-447L10.1, MAP3K12, RP4-765C7.2, BCL2L2-PABPN1, RP11-492I2.1, MTARC1, SETP17, C6orf141, CTCF, RP11-1264N5.1, LYG1, PPEF1, ATAD5, TGIF1,
FAM209A, TMEM270, RP11-75A9.3, IDH3B, NUS1, HEATR9, ISCU, KLRC4, PRDX3P2, UTP20, RP11-15E18.5, KLHDC1, KRABD2, FREY1, WDR3, FKBP4P1, MRPS21P8, GADD45B, RP5-1099C19.2, RP11-357G3.2, DIS3, HAUS3, CTC-412M14.5, ZNF558, RP11-611O2.3,
NUSAP1, BTNL2, RP11-599J14.2, GPR65, TULP3, IQCH, APOOP5, RP11-195B21.3, TEC, HNRNPA1P34, SRSF7, KIF22, RP11-107K17.2, MSL2, HCRTR1, RP4-738P11.3, NUP160, HIF1AN, ATP5MGP4, DDX12P, PMS2CL, CCNT2, ZNF549, SYT14

Gene set: ZNF79 human tf ARCHS4 coexpression
